Organism: Homo sapiens
Source: miEAA, GO Annotations indirect mature

microRNAs (8):
- hsa-let-7b-5p
- hsa-miR-1-3p
- hsa-miR-192-5p
- hsa-miR-206
- hsa-miR-215-5p
- hsa-miR-218-5p
- hsa-miR-381-3p
- hsa-miR-671-5p

microRNA set: single stranded viral RNA replication via double stranded DNA intermediate (GO:0039692)
